Organism: Rattus norvegicus
Source: Gene Ontology annotations
Aspect: biological process
Evidence codes: IMP mutant phenotype

Genes annotated directly (2):
- Mir106a (microRNA 106a): involved in, IMP (occurs in pulmonary artery) PMID:22161164
- Mir17 (microRNA 17): involved in, IMP (occurs in pulmonary artery) PMID:22161164

GO term: positive regulation of connective tissue replacement involved in inflammatory response wound healing
Any process that activates or increases the frequency, rate or extent of wound healing connective tissue replacement, which may be replaced with fibrotic material, that occurs as part of an inflammatory response.
Identifier: GO:1904598
Synonyms: up regulation of connective tissue replacement involved in inflammatory response wound healing; up-regulation of connective tissue replacement involved in inflammatory response wound healing; upregulation of connective tissue replacement involved in inflammatory response wound healing
Parent terms: is a positive regulation of connective tissue replacement
Regulates: positively regulates connective tissue replacement involved in inflammatory response wound healing
